Relations of Homo sapiens ATF3 in curated interaction databases, through Pathway Commons

ATF3 interacts with ACTB (BioGRID) [PMID 21300803]; APBB2 (IntAct) [PMID 32814053]; APPL2 (IntAct/BioGRID) [PMID 25814554]; ATF2 (BIND/IntAct/BioGRID) [PMID 12805554, 20102225, 20211142, 23661758]; ATF4 (BIND/IntAct/DIP/BioGRID) [PMID 12805554, 19164757, 20102225, 23661758]; ATF7 (BIND/IntAct/BioGRID) [PMID 12805554, 20102225, 30833792]; ATXN1 (IntAct) [PMID 32814053]; BATF (IntAct/BioGRID) [PMID 23661758]; BATF3 (BIND/IntAct/BioGRID/HPRD) [PMID 12805554, 20102225, 20211142, 23661758]; CALD1 (IntAct/BioGRID) [PMID 30833792]; CAPZA1 (IntAct/BioGRID) [PMID 30833792]; CAPZA2 (IntAct/BioGRID) [PMID 30833792]; CCL4 (IntAct) [PMID 33179750]; CCL4L1 (IntAct) [PMID 33179750]; CCL4L2 (IntAct) [PMID 33179750]; CEBPA (IntAct/BioGRID) [PMID 23661758]; CEBPB (IntAct/BioGRID) [PMID 20102225, 20110283]; CEBPE (IntAct/BioGRID) [PMID 17042743, 23661758]; CEBPG (BIND/IntAct/BioGRID) [PMID 12805554, 20102225, 20211142, 23661758]; CFTR (IntAct) [PMID 36012204]; COP1 (BioGRID) [PMID 37689310]; CORO1B (IntAct/BioGRID) [PMID 30833792]; CREB3 (IntAct/BioGRID) [PMID 23661758]; CREB5 (BIND) [PMID 12805554]; CREBBP (BioGRID) [PMID 19932681].
ATF3 interacts with CRK (IntAct/BioGRID) [PMID 25814554]; DBP (IntAct/BioGRID) [PMID 23661758]; DCTN1 (IntAct) [PMID 32814053]; DDIT3 (BIND/IntAct/BioGRID/HPRD) [PMID 8622660, 12805554, 20102225, 20211142, 23661758, 26264872 and 5 more]; DNMT3L (BioGRID) [PMID 24952347]; DOK5 (IntAct/BioGRID) [PMID 25814554]; EEF1B2 (IntAct/BioGRID) [PMID 30833792]; ERCC6 (BioGRID) [PMID 29225035]; ERCC8 (BioGRID) [PMID 29225035]; EWSR1 (BioGRID) [PMID 24999758]; FGFR3 (IntAct/BioGRID/HPRD) [PMID 16169070]; FHL2 (IntAct/BioGRID) [PMID 18255255]; FOS (IntAct/BioGRID) [PMID 23661758]; FOSL1 (IntAct/BioGRID) [PMID 23661758]; FOSL2 (IntAct) [PMID 20102225]; FRS3 (HPRD) [PMID 16169070]; GSK3B (BioGRID) [PMID 20110283]; H4C1 (BioGRID) [PMID 30804502]; H4C11 (BioGRID) [PMID 30804502]; H4C12 (BioGRID) [PMID 30804502]; H4C13 (BioGRID) [PMID 30804502]; H4C14 (BioGRID) [PMID 30804502]; H4C15 (BioGRID) [PMID 30804502]; H4C16 (BioGRID) [PMID 30804502]; H4C2 (BioGRID) [PMID 30804502].
ATF3 interacts with H4C3 (BioGRID) [PMID 30804502]; H4C4 (BioGRID) [PMID 30804502]; H4C5 (BioGRID) [PMID 30804502]; H4C6 (BioGRID) [PMID 30804502]; H4C8 (BioGRID) [PMID 30804502]; H4C9 (BioGRID) [PMID 30804502]; HDAC1 (BioGRID) [PMID 20360311, 22989952]; HDAC10 (BioGRID) [PMID 22989952]; HDAC3 (BioGRID) [PMID 22989952]; HDAC4 (BioGRID) [PMID 22989952]; HDAC5 (BioGRID) [PMID 22989952]; HDAC6 (BioGRID) [PMID 22989952]; HSP90AA1 (BioGRID) [PMID 22939624]; HSP90AB1 (IntAct) [PMID 22939624]; ID3 (IntAct/BioGRID) [PMID 18255255]; IGSF21 (IntAct/BioGRID) [PMID 16169070]; JUN (BIND/IntAct/DIP/BioGRID/HPRD) [PMID 1827203, 8622660, 8649793, 10327051, 12805554, 14667575 and 6 more]; JUNB (BIND/IntAct/BioGRID) [PMID 12805554, 20102225, 23661758, 28514442, 30833792, 33961781]; JUND (BIND/IntAct/BioGRID/HPRD) [PMID 8152431, 12805554, 20102225, 30833792]; KAT5 (BioGRID) [PMID 25865756]; KRT38 (BioGRID) [PMID 33961781]; LMO1 (BioGRID) [PMID 33961781]; LRIF1 (BioGRID/HPRD) [PMID 16169070]; MAFB (IntAct) [PMID 20102225]; MAFF (IntAct/BioGRID) [PMID 23661758].
ATF3 interacts with MAFG (IntAct/BioGRID) [PMID 23661758]; MDM2 (BioGRID) [PMID 15933712, 20592017, 29225035, 31796886, 34114479, 35372071]; MEF2A (IntAct/BioGRID) [PMID 25609649]; MEN1 (BioGRID) [PMID 23508102]; MYC (BioGRID) [PMID 30415952]; MYL6B (IntAct/BioGRID) [PMID 30833792]; NFATC1 (IntAct/BioGRID) [PMID 25609649]; NFE2L2 (IntAct/BioGRID) [PMID 32911434]; NFKB1 (HPRD) [PMID 7692236]; NR1I2 (BioGRID) [PMID 35372071]; NR3C1 (BioGRID) [PMID 31182584]; NUF2 (IntAct) [PMID 16169070]; PARP1 (BioGRID) [PMID 35271311]; PDX1 (BioGRID) [PMID 21986529]; POLR3D (IntAct/BioGRID) [PMID 20211142]; RELA (IntAct/BioGRID) [PMID 16291753]; RIF1 (IntAct) [PMID 16169070]; SH2D1A (IntAct/BioGRID) [PMID 25814554]; SLCO2B1 (HPRD) [PMID 16169070]; SLX9 (BioGRID) [PMID 34780483]; SMAD2 (BioGRID) [PMID 20930144]; SMAD3 (BioGRID/HPRD) [PMID 12718878, 20930144]; SMARCA4 (BioGRID) [PMID 14673171, 21300803]; SNCA (IntAct) [PMID 32814053]; SRA1 (BioGRID) [PMID 20398657].
ATF3 interacts with SS18L1 (IntAct/BioGRID) [PMID 20211142]; STAT1 (BioGRID) [PMID 19647793]; STAT3 (IntAct/BioGRID) [PMID 25814554]; SUV39H1 (IntAct/BioGRID) [PMID 23455924]; TARDBP (IntAct) [PMID 32814053]; TEAD2 (IntAct/BioGRID) [PMID 25609649]; TLE3 (BioGRID) [PMID 37689310]; TLK2 (IntAct) [PMID 33323470]; TP53 (BIND/IntAct/BioGRID/HPRD) [PMID 11792711, 15933712, 16169070, 24554706, 31796886]; TP53BP1 (IntAct/BioGRID) [PMID 29656893]; TP63 (BioGRID) [PMID 24554706]; TP73 (BioGRID) [PMID 18644986]; TPM4 (IntAct/BioGRID) [PMID 30833792]; TRIM25 (BioGRID) [PMID 29117863]; UBE2I (BioGRID) [PMID 22991139]; UBR1 (BioGRID) [PMID 32692156]; UBR2 (BioGRID) [PMID 32692156]; UCHL1 (IntAct) [PMID 32814053]; UPF1 (BioGRID) [PMID 31732746]; ZNF212 (IntAct/BioGRID) [PMID 18255255].
ATF3 is in a complex with ATF2 (IntAct) [PMID 14681455, 20102225, 23661758, 28186491, 31799611]; ATF4 (IntAct) [PMID 14681455, 23661758, 28186491]; ATF7 (IntAct) [PMID 14681455, 23661758, 28186491, 32922364]; BATF (IntAct) [PMID 14681455, 23661758, 28186491, 32922364]; BATF3 (IntAct) [PMID 14681455, 23661758, 28186491, 32922364]; CEBPA (IntAct) [PMID 14681455, 23661758, 28186491, 32922364]; CEBPB (IntAct) [PMID 14681455, 23661758, 28186491, 32922364]; CEBPE (IntAct) [PMID 14681455, 23661758, 28186491, 32922364]; DDIT3 (IntAct) [PMID 8622660, 14681455, 23661758, 28186491, 32922364]; FOS (IntAct) [PMID 14681455, 23661758, 28186491, 32922364]; FOSL1 (IntAct) [PMID 14681455, 23661758, 28186491, 32922364]; FOSL2 (IntAct) [PMID 14681455, 23661758, 28186491, 32922364]; JUN (IntAct/CORUM) [PMID 1406655, 14681455, 23661758, 27751807, 28186491, 32922364]; JUNB (IntAct) [PMID 14681455, 23661758, 28186491, 32922364]; MAFF (IntAct) [PMID 14681455, 23661758, 28186491, 32922364]; MAFG (IntAct) [PMID 14681455, 23661758, 28186491, 32922364].